Gene list: Liposarcoma, Myxoid
Species: Homo sapiens
Database: Enrichr library DisGeNET
Set type: genes associated with a disease
Resource: https://www.disgenet.org

Genes (43):
- AKT1 (AKT serine/threonine kinase 1)
- ATF1 (activating transcription factor 1)
- CASP3 (caspase 3)
- CD6 (CD6 molecule)
- CDK4 (cyclin dependent kinase 4)
- CDKN2A (cyclin dependent kinase inhibitor 2A)
- CFC1 (cryptic, EGF-CFC family member 1)
- CREB3L2 (cAMP responsive element binding protein 3 like 2)
- DDIT3 (DNA damage inducible transcript 3)
- EBP (EBP cholestenol delta-isomerase)
- ERCC5 (ERCC excision repair 5, endonuclease)
- ERG (ETS transcription factor ERG)
- EWSR1 (EWS RNA binding protein 1)
- FGFR2 (fibroblast growth factor receptor 2)
- FLT1 (fms related receptor tyrosine kinase 1)
- FUS (FUS DNA/RNA binding protein)
- GLI1 (GLI family zinc finger 1)
- HMGA2 (high mobility group AT-hook 2)
- HSP90AA1 (heat shock protein 90 alpha family class A member 1)
- IGF1 (insulin like growth factor 1)
- IGF1R (insulin like growth factor 1 receptor)
- IL6 (interleukin 6)
- LRP1 (LDL receptor related protein 1)
- MDM2 (MDM2 proto-oncogene)
- MTOR (mechanistic target of rapamycin kinase)
- MVP (major vault protein)
- NNAT (neuronatin)
- PDGFA (platelet derived growth factor subunit A)
- PDIK1L (PDLIM1 interacting kinase 1 like)
- PGF (placental growth factor)
- PML (PML nuclear body scaffold)
- PNO1 (partner of NOB1 homolog)
- PRG4 (proteoglycan 4)
- PTBP1 (polypyrimidine tract binding protein 1)
- PTPRA (protein tyrosine phosphatase receptor type A)
- RBMS3 (RNA binding motif single stranded interacting protein 3)
- RPSA (ribosomal protein SA)
- SRRM2 (serine/arginine repetitive matrix 2)
- TAF15 (TATA-box binding protein associated factor 15)
- TCF12 (transcription factor 12)
- TEC (tec protein tyrosine kinase)
- TERT (telomerase reverse transcriptase)
- YBX1 (Y-box binding protein 1)
